Organism: Macaca mulatta
Source: Gene Ontology annotations
Aspect: molecular function
Evidence codes: IBA biological aspect of ancestor; IEA electronic annotation

Genes annotated directly (1):
- PIGK (phosphatidylinositol glycan anchor biosynthesis class K): enables, IEA; IBA

GO term: GPI-anchor transamidase activity
Catalysis of the formation of the linkage between a protein and a glycosylphosphatidylinositol anchor. The reaction probably occurs by subjecting a peptide bond to nucleophilic attack by the amino group of ethanolamine-GPI, transferring the protein from a signal peptide to the GPI anchor.
Identifier: GO:0003923
Parent terms: is a cysteine-type endopeptidase activity; is a transferase activity, transferring nitrogenous groups
